GO term: succinyl-CoA metabolic process
Species: Xenopus laevis
Database: Gene Ontology annotations
Description: The chemical reactions and pathways involving succinyl-CoA, a compound composed of the monovalent acyl group 3-carboxypropanoyl, derived from succinic acid by loss of one OH group, linked to coenzyme A.
Identifier: GO:0006104
Synonyms: succinyl-CoA metabolism
Parent terms: is a acyl-CoA metabolic process
Child terms with annotated genes: succinyl-CoA catabolic process (1)
Aspect: biological process
Evidence codes: IEA electronic annotation; ISS sequence or structural similarity

Genes annotated directly (2):
- suclg2.L (succinate-CoA ligase, GDP-forming, beta subunit L homeolog): acts upstream of or within, IEA
- ogdh.S (oxoglutarate dehydrogenase S homeolog): acts upstream of or within, ISS

Further genes annotated to more specific terms (1):
- nudt19.L (nudix hydrolase 19 L homeolog)
